Mitosome
Homo sapiens, Enrichr library Jensen COMPARTMENTS

Set type: proteins located in a subcellular compartment
Resource: http://compartments.jensenlab.org/

Genes (41):
- ABCB7 (ATP binding cassette subfamily B member 7)
- ADRB1 (adrenoceptor beta 1)
- AKR1B1 (aldo-keto reductase family 1 member B)
- CIAPIN1 (cytokine induced apoptosis inhibitor 1)
- CRYZ (crystallin zeta)
- DHX9 (DExH-box helicase 9)
- EIF3B (eukaryotic translation initiation factor 3 subunit B)
- FANCG (FA complementation group G)
- FDXR (ferredoxin reductase)
- FXN (frataxin)
- HSPA4 (heat shock protein family A (Hsp70) member 4)
- HSPD1 (heat shock protein family D (Hsp60) member 1)
- HSPE1 (heat shock protein family E (Hsp10) member 1)
- IL20RB (interleukin 20 receptor subunit beta)
- ISCU (iron-sulfur cluster assembly enzyme)
- KCTD1 (potassium channel tetramerization domain containing 1)
- KIAA1958 (KIAA1958)
- LYRM4 (LYR motif containing 4)
- MAP1LC3A (microtubule associated protein 1 light chain 3 alpha)
- MRO (maestro)
- MYBPH (myosin binding protein H)
- NFS1 (NFS1 cysteine desulfurase)
- NNT (nicotinamide nucleotide transhydrogenase)
- NUBP1 (NUBP iron-sulfur cluster assembly factor 1, cytosolic)
- OCA2 (OCA2 melanosomal transmembrane protein)
- OMA1 (OMA1 zinc metallopeptidase)
- PFKM (phosphofructokinase, muscle)
- PFKP (phosphofructokinase, platelet)
- PMPCA (peptidase, mitochondrial processing subunit alpha)
- PMPCB (peptidase, mitochondrial processing subunit beta)
- QRICH1 (glutamine rich 1)
- SAMM50 (SAMM50 sorting and assembly machinery component)
- TIMM44 (translocase of inner mitochondrial membrane 44)
- TOMM20 (translocase of outer mitochondrial membrane 20)
- TOMM22 (translocase of outer mitochondrial membrane 22)
- TOMM40 (translocase of outer mitochondrial membrane 40)
- WDTC1 (WD and tetratricopeptide repeats 1)
- YARS1 (tyrosyl-tRNA synthetase 1)
- ZMYM2 (zinc finger MYM-type containing 2)
- ZMYM3 (zinc finger MYM-type containing 3)
- ZMYM4 (zinc finger MYM-type containing 4)
